Relations of Homo sapiens XPNPEP1 in MSigDB transcription factor motif sets, through Pathway Commons

XPNPEP1 has its expression controlled by ATF6; CREB1; E4F1; ESR1; ETV4; HIF1A; REPIN1; TCF12; TFAP4; TFCP2; XBP1.